Reteplase Action Pathway
Rattus norvegicus, SMPDB, Enrichment Map gene sets

Identifier: SMP0000285
Note: members projected from human orthologs

Genes (18):
- F3 (coagulation factor III, tissue factor)
- F10 (coagulation factor X)
- Klkb1 (kallikrein B1)
- Fga (fibrinogen alpha chain)
- Fgb (fibrinogen beta chain)
- F2 (coagulation factor II, thrombin)
- Ggcx (gamma-glutamyl carboxylase)
- Plg (plasminogen)
- Plat (plasminogen activator, tissue type)
- Col1a1 (collagen type I alpha 1 chain)
- F9 (coagulation factor IX)
- Fgg (fibrinogen gamma chain)
- F12 (coagulation factor XII)
- F13a1 (coagulation factor XIII A1 chain)
- F13b (coagulation factor XIII B chain)
- Vkorc1 (vitamin K epoxide reductase complex, subunit 1)
- F8 (coagulation factor VIII)
- F7 (coagulation factor VII)
